# congenital generalized lipodystrophy type 4

Organism: Homo sapiens
Source: Alliance of Genome Resources disease annotations
Evidence codes: IAGP association of genotype and phenotype; IEA electronic annotation

A congenital generalized lipodystrophy that has material basis in an autosomal recessive mutation of CAVIN1 on chromosome 17q21.2.

Associated genes (1):
- CAVIN1 (caveolae associated protein 1): implicated, IAGP | implicated via orthology, IEA based on Cavin1 (Mmu)

Identifier: DOID:0111138
Synonyms: Berardinelli-Seip congenital lipodystrophy type 4, with muscular dystrophy; BSCL4; CGL4; GCL4; generalised congenital lipodystrophy type 4; generalised congenital lipodystrophy with myopathy
Parent terms: is a congenital generalized lipodystrophy
